Organism: Schizosaccharomyces pombe
Source: Gene Ontology annotations
Aspect: biological process
Evidence codes: IDA direct assay

Genes annotated directly (1):
- pcn1 (DNA polymerase delta processivity factor): involved in, IDA (has input ComplexPortal:CPX-2098) PMID:10219083

GO term: positive regulation of DNA-directed DNA polymerase activity
Any process that activates or increases the frequency, rate or extent of DNA-directed DNA polymerase activity.
Identifier: GO:1900264
Synonyms: activation of deoxynucleoside-triphosphate:DNA deoxynucleotidyltransferase (DNA-directed) activity; activation of deoxyribonucleic acid duplicase activity; activation of deoxyribonucleic duplicase activity; activation of DNA duplicase activity; activation of DNA nucleotidyltransferase (DNA-directed) activity; activation of DNA replicase activity
Parent terms: is a positive regulation of catalytic activity; is a regulation of transferase activity; is a positive regulation of DNA biosynthetic process
